# deadenylation-independent decapping of nuclear-transcribed mRNA

Organism: Candida albicans SC5314
Source: Gene Ontology annotations
Aspect: biological process
Evidence codes: IBA biological aspect of ancestor

Cleavage of the 5'-cap of a nuclear-transcribed mRNA that is independent of poly(A) tail shortening.

Genes annotated directly (2):
- CAALFM_C105420WA (uncharacterized protein): involved in, IBA
- EDC3 (Edc3p): involved in, IBA

Identifier: GO:0031087
Synonyms: deadenylylation-independent decapping
Parent terms: is a mRNA methylguanosine-cap decapping; part of nuclear-transcribed mRNA catabolic process, deadenylation-independent decay
